Organism: Homo sapiens
Source: miEAA, miRTarBase mature

microRNAs (7):
- hsa-miR-653-5p
- hsa-miR-7158-3p
- hsa-miR-1305
- hsa-miR-409-3p
- hsa-miR-676-5p
- hsa-miR-203b-3p
- hsa-miR-627-3p

microRNA set: LVRN
